IGSF5 (Homo sapiens): relations recorded in curated interaction databases

IGSF5 interacts with CRELD2 (BioGRID) [PMID 33961781]; LDLR (BioGRID) [PMID 33961781]; LNX1 (BioGRID/HPRD) [PMID 16832352]; LNX2 (BioGRID) [PMID 16832352]; LRP4 (BioGRID) [PMID 33961781]; MAGI1 (BioGRID/HPRD) [PMID 12773569]; N4BP2L2 (BioGRID) [PMID 33961781]; NOTCH1 (BioGRID) [PMID 33961781]; NOTCH2 (BioGRID) [PMID 33961781]; NOTCH3 (BioGRID) [PMID 33961781]; NR3C1 (BioGRID) [PMID 31182584]; PASK (BioGRID) [PMID 33961781].